# CDCA5

Organism: Homo sapiens
Source: miEAA, NPInter mature

microRNAs (9):
hsa-miR-892b hsa-miR-4279 hsa-miR-664a-3p hsa-miR-3175 hsa-miR-129-1-3p hsa-miR-663b hsa-miR-129-2-3p hsa-miR-3150a-3p hsa-miR-875-3p
